Organism: Xenopus laevis
Source: Alliance of Genome Resources disease annotations
Evidence codes: IEA electronic annotation

Associated genes (4):
- col1a1.L (collagen, type I, alpha 1 L homeolog): implicated via orthology, IEA based on COL1A1 (Hsa)
- pdgfb.L (platelet derived growth factor subunit B L homeolog): implicated via orthology, IEA based on PDGFB (Hsa)
- col1a1.S (collagen, type I, alpha 1 S homeolog): implicated via orthology, IEA based on COL1A1 (Hsa)
- pdgfb.S (platelet derived growth factor subunit B S homeolog): implicated via orthology, IEA based on PDGFB (Hsa)

Disease: dermatofibrosarcoma protuberans
A fibrosarcoma that is located in the dermis laryer of the skin and that begins as a hard nodule and grows slowly.
Identifier: DOID:3507
Synonyms: Bednar's tumor; Bednar tumor; Darier Ferrand Tumor; Darier Hoffmann Tumor; dermatofibrosarcoma; Dermatofibrosarcoma Protuberans, Giant Cell
Parent terms: is a fibrosarcoma
